Organism: Homo sapiens
Source: Harmonizome dataset DISEASES Text-mining Gene-Disease Association Evidence Scores
Set type: disease
Association: gene-disease associations from automated text-mining of biomedical literature
Measurement: association by text-mining

Genes (163):
MRAP TNFRSF1B ERAP1 CRP PHB2 TNF HLA-C CD79A IL23R HLA-B HLA-E HLA-A KIR2DL2 KIR3DL1 CREG1 ANTXR2 MMP3 DKK1 SNAPC4 TAPBP COL6A1 ERAP2 ACAN IL1RN KIR3DL2
BGLAP ANKH SOST TBKBP1 CD4 CD80 ALPL MICA MEFV B2M DYNLT1 ALPG ALPP KIR2DL1 TNFRSF11B FCHSD2 TNFRSF1A IL17A JMY NCOA2 KIF21B HAPLN1 IL1R2 PDCD1 NDUFA5
LYZ IL6 HSPA1L RPF1 GPSM3 NOD2 H2BC14 IL1B HSPD1 IL1A CARD9 EDIL3 HLA-DPB1 GNL1 MAF ANO6 KANK4 TRIM45 HLA-DPA1 IL10 TLR4 BMP2 SAA1 PADI4 C1R
PSMD7 TNFSF11 DDX60 CNOT3 KIR2DL3 SAA2 PTPN22 IL23A SFTPA1 PTGS2 ORMDL3 E2F2 COMP HP BMP7 HPR CDC42BPA NKX2-3 HLA-DRB1 HLA-DQA1 TRADD RUNX3 IGLV9-49 CYP26C1 NFKB1
CFDP1 PTH CCR6 VIPR1 KLRC4 KDM5A EPSTI1 CDC42BPB BMP8A ABCF1 CHI3L1 SORBS1 CD68 MARK3 PADI1 FCRL5 LTA RETN TNFSF15 NDUFB9 TNFAIP3 CA1 TREM1 SERPINA1 PSMG1
CARD8 B4GALT2 TGFB1 CD69 UEVLD B4GALT3 PSORS1C1 BTLA CLIC1 LRP6 DNAJB9 FCAR PLXNA2 RGS6 CTSK ARG2 SPOCK2 MUC19 PRKRA PPM1A ABHD16A USP8 PIP4K2C CYP2D7 OR2Y1
CROT PYDC1 MSLNL CYP2D6 ZPBP2 EDNRA NCR3 KREMEN1 B3GAT1 IBSP MT4 GNG8 FCRL3

Gene list: ankylosing spondylitis
A bone inflammation disease that results_in inflammation in the joints of the spine and pelvis. The disease has_symptom pain, has_symptom stiffness in the spine, has_symptom stiffness in the neck, has_symptom stiffness in the hips, has_symptom stiffness in the jaw and has_symptom stiffness in the rib cage. (Human Disease Ontology, DOID_7147)
